# Norepinephrine

Organism: Homo sapiens
Source: Harmonizome dataset HMDB Metabolites of Enzymes
Set type: metabolite
Association: protein-metabolite associations by manual literature curation
Measurement: association by literature curation

Genes (23):
- ADRA1B (adrenoceptor alpha 1B)
- ADRA2B (adrenoceptor alpha 2B)
- COMT (catechol-O-methyltransferase)
- SLC22A2 (solute carrier family 22 member 2)
- PNMT (phenylethanolamine N-methyltransferase)
- ADRB3 (adrenoceptor beta 3)
- SLC22A1 (solute carrier family 22 member 1)
- SYT5 (synaptotagmin 5)
- ADRA1A (adrenoceptor alpha 1A)
- ADRA2A (adrenoceptor alpha 2A)
- GK (glycerol kinase)
- ADRB2 (adrenoceptor beta 2)
- ADRA2C (adrenoceptor alpha 2C)
- PAH (phenylalanine hydroxylase)
- MAOA (monoamine oxidase A)
- SLC22A5 (solute carrier family 22 member 5)
- CYP1A2 (cytochrome P450 family 1 subfamily A member 2)
- ADRB1 (adrenoceptor beta 1)
- SLC6A2 (solute carrier family 6 member 2)
- MAOB (monoamine oxidase B)
- DBH (dopamine beta-hydroxylase)
- ADRA1D (adrenoceptor alpha 1D)
- SLC22A3 (solute carrier family 22 member 3)

Link: http://www.hmdb.ca/metabolites/HMDB00216
